GO term: DNA-directed DNA polymerase activity
Species: Schizosaccharomyces pombe
Database: Gene Ontology annotations
Description: Catalysis of the reaction: deoxynucleoside triphosphate + DNA(n) = diphosphate + DNA(n+1); DNA-template-directed extension of the 3'-end of a DNA strand by one nucleotide at a time.
Identifier: GO:0003887
Parent terms: is a DNA polymerase activity
Aspect: molecular function
Evidence codes: IBA biological aspect of ancestor; IDA direct assay; IEA electronic annotation; IMP mutant phenotype; ISO sequence orthology; NAS non-traceable author statement

Genes annotated directly (9):
- cdc1 (DNA-directed DNA polymerase delta subunit Cdc1): enables, IEA
- cdc20 (DNA polymerase epsilon catalytic subunit Cdc20): enables, IMP PMID:25664722; IDA PMID:9605404; IEA; IBA
- cdc27 (DNA polymerase delta subunit Cdc27): contributes to, IDA PMID:10671561; IDA PMID:9326594; IBA
- cdc6 (DNA-directed DNA polymerase delta Cdc6): enables, IDA PMID:10671561; IMP PMID:25664722; IDA PMID:9326594; IEA; 1 more
- cdm1 (DNA polymerase delta subunit Cdm1): contributes to, IDA PMID:10671561; IDA PMID:9326594; IBA
- eso1 (mitotic cohesin N-acetyltransferase/DNA polymerase eta Eso1 fusion protein): enables, IBA
- pol1 (DNA-directed DNA polymerase alpha catalytic subunit POL1): enables, IDA PMID:7501454; IEA; IBA
- pol4 (DNA polymerase X family): enables, IDA PMID:16120966; IDA PMID:25106870; IEA; IBA
- rev7 (DNA polymerase zeta Rev7): contributes to, ISO

Genes annotated directly: enables, IEA; IBA (4):
kpa1, pog1, rev1, rev3

Complexes and other annotated entities (2):
- DNA polymerase delta complex: enables, NAS PMID:31488849
- DNA polymerase epsilon complex: enables, NAS PMID:9605404
